hepatocyte growth factor receptor signaling pathway
Bos taurus, Gene Ontology annotations

The series of molecular signals initiated by a ligand binding to a hepatocyte growth factor receptor, and ending with the regulation of a downstream cellular process, e.g. transcription.

Identifier: GO:0048012
Synonyms: HGF receptor signaling pathway; HGF receptor signalling pathway
Parent terms: is a cell surface receptor protein tyrosine kinase signaling pathway
Aspect: biological process
Evidence codes: IBA biological aspect of ancestor; IEA electronic annotation

Genes annotated directly (1):
- HGF (hepatocyte growth factor): involved in, IBA; IEA

Genes annotated directly: involved in, IEA (5):
BCAR1, MET, MUC20, NRP1, RAC1
